Organism: Mus musculus
Source: miEAA, miRWalk Pathways mature

microRNAs (3):
- mmu-miR-136-5p
- mmu-miR-340-5p
- mmu-miR-9-5p

microRNA set: WP300 Histone modifications
